# LINC01301

Organism: Homo sapiens
Source: Enrichr library lncHUB lncRNA Co-Expression
Set type: genes whose expression correlates most with the named gene across public RNA-seq samples
Resource: https://amp.pharm.mssm.edu/lnchub/

Genes (100):
- CFAP206 (cilia and flagella associated protein 206)
- SPATA17 (spermatogenesis associated 17)
- ENKUR (enkurin, TRPC channel interacting protein)
- C11orf97 (chromosome 11 open reading frame 97)
- FOXJ1 (forkhead box J1)
- CFAP53 (cilia and flagella associated protein 53)
- CTXN1 (cortexin 1)
- CIBAR2 (CBY1 interacting BAR domain containing 2)
- TTLL9 (tubulin tyrosine ligase like 9)
- DNAAF6 (dynein axonemal assembly factor 6)
- MAP3K19 (mitogen-activated protein kinase kinase kinase 19)
- DNAAF1 (dynein axonemal assembly factor 1)
- ANKRD66 (ankyrin repeat domain 66)
- DYDC2 (DPY30 domain containing 2)
- TPPP3 (tubulin polymerization promoting protein family member 3)
- DNAAF3 (dynein axonemal assembly factor 3)
- CFAP45 (cilia and flagella associated protein 45)
- CAPS (calcyphosine)
- CFAP43 (cilia and flagella associated protein 43)
- TUBA1A (tubulin alpha 1a)
- RAB2A (RAB2A, member RAS oncogene family)
- CFAP99 (cilia and flagella associated protein 99)
- RIBC1 (RIB43A domain with coiled-coils 1)
- TEKT2 (tektin 2)
- RSPH1 (radial spoke head component 1)
- DRC1 (dynein regulatory complex subunit 1)
- ZBBX (zinc finger B-box domain containing)
- CAPSL (calcyphosine like)
- CFAP77 (cilia and flagella associated protein 77)
- MDH1B (malate dehydrogenase 1B)
- CFAP263 (cilia and flagella associated protein 263)
- PRSS54 (serine protease 54)
- DYDC1 (DPY30 domain containing 1)
- CFAP107 (cilia and flagella associated protein 107)
- CFAP276 (cilia and flagella associated protein 276)
- DNAH9 (dynein axonemal heavy chain 9)
- SRGAP3 (SLIT-ROBO Rho GTPase activating protein 3)
- ROPN1L (rhophilin associated tail protein 1 like)
- ADGB (androglobin)
- NPAS3 (neuronal PAS domain protein 3)
- WDR38 (WD repeat domain 38)
- VWA3A (von Willebrand factor A domain containing 3A)
- DNAH12 (dynein axonemal heavy chain 12)
- CIMAP3 (ciliary microtubule associated protein 3)
- CIMIP1 (ciliary microtubule inner protein 1)
- TEKT1 (tektin 1)
- CIMIP6 (ciliary microtubule inner protein 6)
- TTC21A (tetratricopeptide repeat domain 21A)
- SPEF1 (sperm flagellar and cilia associated 1)
- ARHGAP39 (Rho GTPase activating protein 39)
- PPIL6 (peptidylprolyl isomerase like 6)
- GAS2L2 (growth arrest specific 2 like 2)
- CFAP126 (cilia and flagella associated protein 126)
- APOBEC4 (apolipoprotein B mRNA editing enzyme catalytic polypeptide like 4)
- SPA17 (sperm autoantigenic protein 17)
- MROH9 (maestro heat like repeat family member 9)
- CFAP161 (cilia and flagella associated protein 161)
- LRRC23 (leucine rich repeat containing 23)
- LRRC18 (leucine rich repeat containing 18)
- DRC2 (dynein regulatory complex subunit 2)
- ENO4 (enolase 4)
- TMEM231 (transmembrane protein 231)
- TSNAXIP1 (translin associated factor X interacting protein 1)
- DNAI1 (dynein axonemal intermediate chain 1)
- CROCC2 (ciliary rootlet coiled-coil, rootletin family member 2)
- AKAP14 (A-kinase anchoring protein 14)
- DRC7 (dynein regulatory complex subunit 7)
- PUF60 (poly(U) binding splicing factor 60)
- CNGA4 (cyclic nucleotide gated channel subunit alpha 4)
- CATSPERD (catsper channel auxiliary subunit delta)
- MORN5 (MORN repeat containing 5)
- CFAP157 (cilia and flagella associated protein 157)
- CLXN (calaxin)
- ZMYND10 (zinc finger MYND-type containing 10)
- TEKT4 (tektin 4)
- CFAP100 (cilia and flagella associated protein 100)
- C6orf118 (chromosome 6 open reading frame 118)
- SPAG8 (sperm associated antigen 8)
- NME9 (NME/NM23 family member 9)
- CCDC78 (coiled-coil domain containing 78)
- LRRC74B (leucine rich repeat containing 74B)
- CFAP144 (cilia and flagella associated protein 144)
- CFAP90 (cilia and flagella associated protein 90)
- TUBA4B (tubulin alpha 4b)
- CDHR4 (cadherin related family member 4)
- ODAD1 (outer dynein arm docking complex subunit 1)
- RSPH4A (radial spoke head component 4A)
- ARMC3 (armadillo repeat containing 3)
- KIF19 (kinesin family member 19)
- DRC5 (dynein regulatory complex subunit 5)
- FAM229B (family with sequence similarity 229 member B)
- SAXO4 (stabilizer of axonemal microtubules 4)
- CFAP141 (cilia and flagella associated protein 141)
- SPMIP6 (sperm microtubule inner protein 6)
- C6orf52 (chromosome 6 open reading frame 52)
- LRRC43 (leucine rich repeat containing 43)
- PIERCE1 (piercer of microtubule wall 1)
- CHD7 (chromodomain helicase DNA binding protein 7)
- LRRC71 (leucine rich repeat containing 71)
- LRRC46 (leucine rich repeat containing 46)
